phosphatidylinositol-mediated signaling
Homo sapiens, Harmonizome dataset GO Biological Process Annotations 2015

A series of molecular signals in which a cell uses a phosphatidylinositol-mediated signaling to convert a signal into a response. Phosphatidylinositols include phosphatidylinositol (PtdIns) and its phosphorylated derivatives. (Gene Ontology, GO_0048015)

Link: http://amigo.geneontology.org/amigo/term/GO:0048015
Set type: biological process

Genes (133):
- AGO1 (argonaute RISC component 1)
- NR4A1 (nuclear receptor subfamily 4 group A member 1)
- CDKN1B (cyclin dependent kinase inhibitor 1B)
- GAB2 (GRB2 associated binding protein 2)
- AKT1 (AKT serine/threonine kinase 1)
- FGF10 (fibroblast growth factor 10)
- PDPK1 (3-phosphoinositide dependent protein kinase 1)
- PIK3CB (phosphatidylinositol-4,5-bisphosphate 3-kinase catalytic subunit beta)
- FGF8 (fibroblast growth factor 8)
- FGFR1 (fibroblast growth factor receptor 1)
- RPS6KB2 (ribosomal protein S6 kinase B2)
- RPS6KB1 (ribosomal protein S6 kinase B1)
- BTC (betacellulin)
- EREG (epiregulin)
- TNRC6C (trinucleotide repeat containing adaptor 6C)
- AGO2 (argonaute RISC catalytic component 2)
- GATA3 (GATA binding protein 3)
- PLCH1 (phospholipase C eta 1)
- RHOA (ras homolog family member A)
- PHLPP1 (PH domain and leucine rich repeat protein phosphatase 1)
- FGF20 (fibroblast growth factor 20)
- LTK (leukocyte receptor tyrosine kinase)
- CASP9 (caspase 9)
- IRS2 (insulin receptor substrate 2)
- FGFR4 (fibroblast growth factor receptor 4)
- NTRK1 (neurotrophic receptor tyrosine kinase 1)
- HTR2A (5-hydroxytryptamine receptor 2A)
- FOXO1 (forkhead box O1)
- MAPKAP1 (MAPK associated protein 1)
- FGF18 (fibroblast growth factor 18)
- PREX2 (phosphatidylinositol-3,4,5-trisphosphate dependent Rac exchange factor 2)
- NF1 (neurofibromin 1)
- TRAT1 (T cell receptor associated transmembrane adaptor 1)
- PTPN11 (protein tyrosine phosphatase non-receptor type 11)
- THEM4 (thioesterase superfamily member 4)
- KLB (klotho beta)
- PIK3C2G (phosphatidylinositol-4-phosphate 3-kinase catalytic subunit type 2 gamma)
- ERBB3 (erb-b2 receptor tyrosine kinase 3)
- IRS1 (insulin receptor substrate 1)
- FGF6 (fibroblast growth factor 6)
- TNRC6B (trinucleotide repeat containing adaptor 6B)
- CD80 (CD80 molecule)
- PIK3R1 (phosphoinositide-3-kinase regulatory subunit 1)
- GRB2 (growth factor receptor bound protein 2)
- GAB1 (GRB2 associated binding protein 1)
- AKT1S1 (AKT1 substrate 1)
- CREB1 (cAMP responsive element binding protein 1)
- FGF22 (fibroblast growth factor 22)
- CD86 (CD86 molecule)
- HTR2B (5-hydroxytryptamine receptor 2B)
- NYAP1 (neuronal tyrosine phosphorylated phosphoinositide-3-kinase adaptor 1)
- INPP5F (inositol polyphosphate-5-phosphatase F)
- PHLPP2 (PH domain and leucine rich repeat protein phosphatase 2)
- FYN (FYN proto-oncogene, Src family tyrosine kinase)
- PIK3R2 (phosphoinositide-3-kinase regulatory subunit 2)
- PDGFRB (platelet derived growth factor receptor beta)
- MTOR (mechanistic target of rapamycin kinase)
- OGT (O-linked N-acetylglucosamine (GlcNAc) transferase)
- ERBB4 (erb-b2 receptor tyrosine kinase 4)
- GSK3B (glycogen synthase kinase 3 beta)
- PIK3R5 (phosphoinositide-3-kinase regulatory subunit 5)
- TRIB3 (tribbles pseudokinase 3)
- KL (klotho)
- FGF17 (fibroblast growth factor 17)
- MLST8 (MTOR associated protein MLST8)
- CA8 (carbonic anhydrase 8 (inactive))
- PDGFB (platelet derived growth factor subunit B)
- CD28 (CD28 molecule)
- PIK3C2A (phosphatidylinositol-4-phosphate 3-kinase catalytic subunit type 2 alpha)
- FOXO4 (forkhead box O4)
- ZP3 (zona pellucida glycoprotein 3)
- PDGFA (platelet derived growth factor subunit A)
- PI4KA (phosphatidylinositol 4-kinase alpha)
- AGO4 (argonaute RISC component 4)
- PIK3CD (phosphatidylinositol-4,5-bisphosphate 3-kinase catalytic subunit delta)
- EDN1 (endothelin 1)
- SIRT2 (sirtuin 2)
- GSK3A (glycogen synthase kinase 3 alpha)
- TSC2 (TSC complex subunit 2)
- PI4KB (phosphatidylinositol 4-kinase beta)
- NYAP2 (neuronal tyrosine-phosphorylated phosphoinositide-3-kinase adaptor 2)
- HBEGF (heparin binding EGF like growth factor)
- NRG2 (neuregulin 2)
- FGF3 (fibroblast growth factor 3)
- GSN (gelsolin)
- EGFR (epidermal growth factor receptor)
- PTEN (phosphatase and tensin homolog)
- LCK (LCK proto-oncogene, Src family tyrosine kinase)
- PLEKHA1 (pleckstrin homology domain containing A1)
- TNRC6A (trinucleotide repeat containing adaptor 6A)
- RICTOR (RPTOR independent companion of MTOR complex 2)
- NGF (nerve growth factor)
- FOXO3 (forkhead box O3)
- IGF1 (insulin like growth factor 1)
- TYRO3 (TYRO3 protein tyrosine kinase)
- FGF2 (fibroblast growth factor 2)
- KIT (KIT proto-oncogene, receptor tyrosine kinase)
- PDGFRA (platelet derived growth factor receptor alpha)
- FGF9 (fibroblast growth factor 9)
- FGF7 (fibroblast growth factor 7)
- IGF1R (insulin like growth factor 1 receptor)
- GPR143 (G protein-coupled receptor 143)
- PIK3CG (phosphatidylinositol-4,5-bisphosphate 3-kinase catalytic subunit gamma)
- BAD (BCL2 associated agonist of cell death)
- ERBB2 (erb-b2 receptor tyrosine kinase 2)
- NRG4 (neuregulin 4)
- FGF1 (fibroblast growth factor 1)
- NCS1 (neuronal calcium sensor 1)
- AGO3 (argonaute RISC catalytic component 3)
- KITLG (KIT ligand)
- FGFR3 (fibroblast growth factor receptor 3)
- CHUK (component of inhibitor of nuclear factor kappa B kinase complex)
- NPR3 (natriuretic peptide receptor 3)
- CD19 (CD19 molecule)
- FGFR2 (fibroblast growth factor receptor 2)
- FGF23 (fibroblast growth factor 23)
- NRG1 (neuregulin 1)
- PIK3CA (phosphatidylinositol-4,5-bisphosphate 3-kinase catalytic subunit alpha)
- FRS2 (fibroblast growth factor receptor substrate 2)
- CDKN1A (cyclin dependent kinase inhibitor 1A)
- EGF (epidermal growth factor)
- PIK3C3 (phosphatidylinositol 3-kinase catalytic subunit type 3)
- PIK3C2B (phosphatidylinositol-4-phosphate 3-kinase catalytic subunit type 2 beta)
- MDM2 (MDM2 proto-oncogene)
- PTAFR (platelet activating factor receptor)
- FGF4 (fibroblast growth factor 4)
- CSF1R (colony stimulating factor 1 receptor)
- FGF5 (fibroblast growth factor 5)
- C1QBP (complement C1q binding protein)
- MOV10 (Mov10 RNA helicase)
- FGF16 (fibroblast growth factor 16)
- VAV1 (vav guanine nucleotide exchange factor 1)
- FGF19 (fibroblast growth factor 19)
